resistance to chemicals: normal (copper(II) chloride)
Saccharomyces cerevisiae S288C, Saccharomyces Genome Database phenotype annotations

Parent terms: is a resistance to chemicals: normal

Genes whose perturbation gives this phenotype (1):
- EBS1 (Ebs1p): null, classical genetics PMID:16467471
